Organism: Homo sapiens
Source: Harmonizome dataset WikiPathways Pathways 2024
Set type: pathway
Association: protein-pathway associations from curated pathways
Measurement: association by literature curation

Genes (15):
- ACOT1 (acyl-CoA thioesterase 1)
- ACOT2 (acyl-CoA thioesterase 2)
- ACOX1 (acyl-CoA oxidase 1)
- ACOX3 (acyl-CoA oxidase 3, pristanoyl)
- ACSL1 (acyl-CoA synthetase long chain family member 1)
- ACSL3 (acyl-CoA synthetase long chain family member 3)
- ACSL4 (acyl-CoA synthetase long chain family member 4)
- ELOVL2 (ELOVL fatty acid elongase 2)
- ELOVL5 (ELOVL fatty acid elongase 5)
- FADS1 (fatty acid desaturase 1)
- FADS2 (fatty acid desaturase 2)
- PLA2G4A (phospholipase A2 group IVA)
- PLA2G4B (phospholipase A2 group IVB)
- PLA2G5 (phospholipase A2 group V)
- PLA2G6 (phospholipase A2 group VI)

Set: Omega 3 omega 6 fatty acid synthesis
Link: https://www.wikipathways.org/pathways/WP4723.html
